Structure: sublingual gland
Species: Mus musculus
Database: Alliance of Genome Resources curated wild-type expression
Identifier: EMAPA:18809
Parent terms: is a major salivary gland; part of oral region
Child terms with annotated genes: sublingual gland epithelium (15); sublingual duct (12)
Aspect: anatomical structure

Genes expressed here (252):
- Ssbp2: (TS28, knock-in reporter) PMID:24194600
- Pum2: (TS28, knock-in reporter) PMID:24194600
- Dpm3: (TS28, knock-in reporter) PMID:24194600
- Dlg5: (TS28, knock-in reporter) PMID:24194600
- B3galt2: (TS28, knock-in reporter)
- Thbd: (TS28, knock-in reporter) PMID:24194600
- Lum: (TS28, knock-in reporter) PMID:24194600
- Tgm3: (TS28, knock-in reporter) PMID:24194600
- Edn2: (TS28, knock-in reporter) PMID:24194600
- Stxbp5l: (TS28, knock-in reporter) PMID:24194600
- Baiap2: (TS28, knock-in reporter) PMID:24194600
- Mims2: (TS28, knock-in reporter) PMID:24194600
- Psen1: (TS28, knock-in reporter) PMID:24194600
- Mrpl47: (TS28, knock-in reporter) PMID:24194600
- Ddit3: (TS28, knock-in reporter) PMID:24194600
- Lama4: (TS28, knock-in reporter) PMID:24194600
- Antkmt: (TS28, knock-in reporter) PMID:24194600
- Tmem106b: (TS28, knock-in reporter) PMID:24194600
- H3f3b: (TS28, knock-in reporter) PMID:24194600
- Cbfb: (TS28, RNA in situ) PMID:25410786
- Sik1: (TS28, knock-in reporter) PMID:24194600
- Rln3: (TS28, knock-in reporter) PMID:24194600
- Ndrg2: (TS28, immunohistochemistry) PMID:16520977
- Erf: (TS28, knock-in reporter) PMID:24194600
- Arih2: (TS28, knock-in reporter) PMID:24194600
- Fads1: (TS28, knock-in reporter) PMID:24194600
- Phc3: (TS28, knock-in reporter) PMID:24194600
- Nampt: (TS28, knock-in reporter) PMID:24194600
- Apof: (TS28, knock-in reporter) PMID:24194600
- Adcy6: (TS28, knock-in reporter) PMID:24194600
- Xbp1: (TS26, RNA in situ) PMID:7693055
- Krt13: (TS28, western) PMID:29181608; (TS27, immunohistochemistry) PMID:29181608; 1 more
- Acvr1: (TS28, knock-in reporter) PMID:24194600
- Ikzf3: (TS28, knock-in reporter) PMID:24194600
- Cdkn1a: (TS28, knock-in reporter) PMID:24194600
- Cfap68: (TS28, knock-in reporter) PMID:24194600
- Trpc6: (TS28, knock-in reporter) PMID:24194600
- Chrac1: (TS28, knock-in reporter) PMID:24194600
- Btg2 (BTG anti-proliferation factor 2): (TS28, RNA in situ) PMID:18195048
- Rufy3: (TS28, knock-in reporter) PMID:24194600
- Col6a2: (TS28, knock-in reporter) PMID:24194600
- Tor1aip2: (TS24, RNA in situ) PMID:20623326
- Krt19: (TS28, western) PMID:29181608
- Slc25a25: (TS28, knock-in reporter) PMID:24194600
- C9orf72: (TS28, knock-in reporter) PMID:24194600
- Pip: (TS28, RT-PCR) PMID:12890565
- Flcn: (TS28, knock-in reporter) PMID:19843504
- Kcnj15: (TS25, RNA in situ) PMID:10906485
- Pigm: (TS28, knock-in reporter) PMID:24194600
- Fam20c: (TS28, knock-in reporter) PMID:24194600
- Ivl: (TS28, knock-in reporter) PMID:24194600
- Uri1: (TS23, immunohistochemistry) PMID:9878255
- Ippk: (TS28, knock-in reporter) PMID:24194600
- Gabra4: (TS28, knock-in reporter)
- Psmf1: (TS28, knock-in reporter) PMID:24194600
- Gnpda2: (TS28, knock-in reporter) PMID:24194600
- Map3k8: (TS28, knock-in reporter) PMID:24194600; (TS28, RNA in situ) PMID:7738120
- Entpd1: (TS28, knock-in reporter) PMID:24194600
- Syne3: (TS28, knock-in reporter) PMID:24194600
- Fndc3b: (TS28, knock-in reporter) PMID:24194600
- Ica1: (TS28, knock-in reporter) PMID:24194600
- Cox15 (cytochrome c oxidase assembly protein 15): (TS28, knock-in reporter) PMID:24194600
- Inf2: (TS28, knock-in reporter) PMID:24194600
- Slc2a2: (TS28, knock-in reporter) PMID:24194600
- Gpt: (TS28, knock-in reporter) PMID:24194600
- Vti1a: (TS28, knock-in reporter) PMID:24194600
- Mpzl1 (myelin protein zero-like 1): (TS28, knock-in reporter) PMID:24194600
- Aqp5: (TS23, immunohistochemistry) PMID:21818558; (TS25, RT-PCR) PMID:21818558; 8 more
- Ikzf5: (TS28, knock-in reporter) PMID:24194600
- Dctn2: (TS28, knock-in reporter) PMID:24194600
- Phpt1: (TS28, knock-in reporter) PMID:24194600
- M6pr: (TS25, RNA in situ) PMID:1319896; (TS23, RNA in situ) PMID:1319896
- Ncoa5: (TS28, knock-in reporter) PMID:24194600
- Dmp1: (TS26, immunohistochemistry) PMID:25978185; (TS28, knock-in reporter) PMID:24194600
- Dap3: (TS25, RNA in situ) PMID:11017876
- Gal: (TS28, knock-in reporter) PMID:24194600
- Crbn: (TS28, knock-in reporter) PMID:24194600
- Kcna1: (TS28, knock-in reporter) PMID:24194600
- Rln1: (TS28, knock-in reporter) PMID:24194600
- Thbs1: (TS28, knock-in reporter) PMID:24194600
- Krt4: (TS23, immunohistochemistry) PMID:29181608; (TS28, immunohistochemistry) PMID:29181608
- mt-Atp6: (TS26, RNA in situ) PMID:21213027
- Mbd6: (TS28, knock-in reporter) PMID:24194600
- Zzef1 (zinc finger, ZZ-type with EF hand domain 1): (TS28, knock-in reporter) PMID:24194600
- Klf9: (TS28, knock-in reporter) PMID:24194600
- Galnt3 (polypeptide N-acetylgalactosaminyltransferase 3): (TS24, RNA in situ) PMID:11159923
- Hacl1 (2-hydroxyacyl-CoA lyase 1): (TS28, knock-in reporter) PMID:24194600
- Trpc5: (TS28, knock-in reporter) PMID:24194600
- Ubxn2a: (TS28, knock-in reporter) PMID:24194600
- Plcb4: (TS28, knock-in reporter) PMID:24194600
- Get1: (TS28, knock-in reporter) PMID:24194600
- Atrn: (TS28, knock-in reporter) PMID:24194600
- Rmp64: (TS28, knock-in reporter) PMID:24194600
- Slc41a1: (TS28, knock-in reporter) PMID:24194600
- Adamts15: (TS28, knock-in reporter) PMID:24194600
- Galnt2: (TS24, RNA in situ) PMID:11159923
- Krit1: (TS28, knock-in reporter) PMID:24194600
- Ddrgk1: (TS28, knock-in reporter) PMID:24194600
- Adissp: (TS28, knock-in reporter) PMID:24194600
- Med28: (TS28, knock-in reporter) PMID:24194600
- Sacm1l: (TS28, knock-in reporter) PMID:24194600
- Spata2: (TS28, knock-in reporter) PMID:24194600
- Krt7: (TS28, western) PMID:29181608; (TS23, immunohistochemistry) PMID:29181608
- Prkab1: (TS28, knock-in reporter) PMID:24194600
- Cul5: (TS28, knock-in reporter) PMID:24194600
- R3hdm1: (TS28, knock-in reporter) PMID:24194600
- Atp2b1: (TS28, knock-in reporter) PMID:24194600
- Elf3 (E74-like factor 3): (TS28, knock-in reporter) PMID:24194600
- Padi2: (TS28, knock-in reporter) PMID:24194600
- Ccl9: (TS28, knock-in reporter) PMID:24194600
- Rnf10: (TS28, knock-in reporter) PMID:24194600
- Lamtor1: (TS28, knock-in reporter) PMID:24194600
- Nin: (TS28, knock-in reporter) PMID:24194600
- Krt5: (TS28, knock-in reporter) PMID:24194600; (TS23, immunohistochemistry) PMID:29181608
- Mid1ip1: (TS28, knock-in reporter) PMID:24194600
- Kif2c: (TS28, knock-in reporter) PMID:24194600
- Ascl3: (TS28, knock-in reporter) PMID:18572159
- Mat2a: (TS28, knock-in reporter) PMID:24194600
- Pccb: (TS28, knock-in reporter) PMID:24194600
- Smim8 (small integral membrane protein 8): (TS28, knock-in reporter) PMID:24194600
- Cxcl12: (TS28, knock-in reporter) PMID:24194600
- Ace: (TS28, knock-in reporter) PMID:24194600
- Cck: (TS28, knock-in reporter) PMID:24194600
- Septin5: (TS28, knock-in reporter) PMID:24194600
- Apbb2: (TS28, knock-in reporter) PMID:24194600
- Slc25a3: (TS28, knock-in reporter) PMID:24194600
- Atf6b: (TS28, knock-in reporter) PMID:24194600
- Flii: (TS28, knock-in reporter) PMID:24194600
- Evi2b: (TS28, knock-in reporter) PMID:24194600
- Cdk9: (TS28, knock-in reporter) PMID:24194600
- Atxn3: (TS24, immunohistochemistry) PMID:15233999
- Zhx3: (TS28, knock-in reporter) PMID:24194600
- Ranbp2: (TS28, knock-in reporter) PMID:24194600
- Ncoa1: (TS28, knock-in reporter) PMID:24194600
- Arap1: (TS28, knock-in reporter) PMID:24194600
- Grhl1: (TS25, RNA in situ) PMID:16831572
- Prr15l: (TS28, knock-in reporter) PMID:24194600
- Sumo1: (TS28, knock-in reporter) PMID:24194600
- Sugt1: (TS28, knock-in reporter) PMID:24194600
- Caskin2 (CASK-interacting protein 2): (TS28, knock-in reporter) PMID:24194600
- Ap4e1: (TS28, knock-in reporter) PMID:24194600
- Epn3: (TS28, knock-in reporter) PMID:24194600
- Tmtc4: (TS28, knock-in reporter) PMID:24194600
- Tmed10: (TS28, knock-in reporter) PMID:24194600
- Vwa1: (TS28, knock-in reporter) PMID:24194600
- Pygo2: (TS28, knock-in reporter) PMID:24194600
- Sgpl1 (sphingosine phosphate lyase 1): (TS28, knock-in reporter) PMID:24194600
- Rp9 (retinitis pigmentosa 9 (human)): (TS28, knock-in reporter) PMID:24194600
- Nme2: (TS28, knock-in reporter) PMID:24194600
- Snph: (TS28, knock-in reporter) PMID:24194600
- Inpp5e: (TS28, knock-in reporter) PMID:24194600
- Sst: (TS28, knock-in reporter) PMID:24194600
- Ddt: (TS28, knock-in reporter) PMID:24194600
- Wnt5b: (TS28, knock-in reporter) PMID:24194600
- Herpud2: (TS28, knock-in reporter) PMID:24194600
- Dnase1l2: (TS28, knock-in reporter) PMID:24194600
- Prune1: (TS28, knock-in reporter) PMID:24194600
- Mfsd2a: (TS28, knock-in reporter) PMID:24194600
- Muc19: (TS25, RT-PCR) PMID:19110483; (TS28, RT-PCR) PMID:19110483; 3 more
- Ptma: (TS28, knock-in reporter) PMID:24194600
- B4gat1: (TS28, knock-in reporter) PMID:24194600
- Ube2g1: (TS28, knock-in reporter) PMID:24194600
- Ube3c: (TS28, knock-in reporter) PMID:24194600
- Cilk1 (ciliogenesis associated kinase 1): (TS28, knock-in reporter) PMID:24194600
- Actg1 (actin, gamma, cytoplasmic 1): (TS28, knock-in reporter) PMID:24194600
- Lgi4: (TS28, knock-in reporter) PMID:24194600
- Nkx2-3: (TS28, knock-in reporter) PMID:12141427; (TS28, knock-in reporter) PMID:38311164; 2 more
- Clspn: (TS28, knock-in reporter) PMID:24194600
- Dram2: (TS28, knock-in reporter) PMID:24194600
- Dbn1: (TS28, knock-in reporter) PMID:24194600
- Nhsl1 (NHS like 1): (TS28, knock-in reporter) PMID:24194600
- Arhgef12: (TS28, knock-in reporter) PMID:24194600
- Bcs1l: (TS28, knock-in reporter) PMID:24194600
- Acsl5: (TS28, knock-in reporter) PMID:24194600
- Tmem97 (transmembrane protein 97): (TS28, knock-in reporter) PMID:24194600
- Nudt14: (TS28, knock-in reporter) PMID:24194600
- Ubr2: (TS28, knock-in reporter) PMID:24194600
- Mettl28: (TS28, knock-in reporter) PMID:24194600
- Fzd2: (TS28, knock-in reporter) PMID:24194600
- Fzd5: (TS28, knock-in reporter) PMID:24194600
- Alk: (TS24, RNA in situ) PMID:16458083; (TS24, immunohistochemistry) PMID:16458083
- Rabl6: (TS28, knock-in reporter) PMID:24194600
- Il6ra: (TS28, knock-in reporter) PMID:24194600
- Galnt1: (TS24, RNA in situ) PMID:11159923
- Ube2j1: (TS28, knock-in reporter) PMID:24194600
- Galnt5: (TS24, RNA in situ) PMID:11159923
- Ptgdr: (TS28, knock-in reporter) PMID:24194600
- Galnt4: (TS24, RNA in situ) PMID:11159923
- Atp6v0a4: (TS28, knock-in reporter) PMID:24194600
- Bmi1: (TS28, knock-in reporter) PMID:24194600
- Prpf18: (TS28, knock-in reporter) PMID:24194600
- Tmem184b: (TS28, knock-in reporter) PMID:24194600
- Ankfy1: (TS28, knock-in reporter) PMID:24194600
- Unc13b (unc-13 homolog B): (TS28, knock-in reporter) PMID:24194600
- Septin6: (TS28, knock-in reporter) PMID:24194600
- Grhl2: (TS25, RNA in situ) PMID:16831572
- Casc3: (TS28, knock-in reporter) PMID:24194600
- Wtip: (TS28, knock-in reporter) PMID:24194600
- Axin2 (axin 2): (TS26, knock-in reporter) PMID:21806977
- Krt8: (TS23, immunohistochemistry) PMID:29181608
- Vps39: (TS28, knock-in reporter) PMID:24194600
- Pcgf2: (TS28, knock-in reporter) PMID:24194600
- Smarcd2: (TS28, knock-in reporter) PMID:24194600
- Nxn (nucleoredoxin): (TS28, knock-in reporter) PMID:24194600
- Dcxr: (TS28, knock-in reporter) PMID:24194600
- Zbed4: (TS28, knock-in reporter) PMID:24194600
- Hbq1a: (TS28, knock-in reporter) PMID:24194600
- Smgc: (TS28, western) PMID:19110483; (TS25, RT-PCR) PMID:19110483; 7 more
- Tyms: (TS28, knock-in reporter) PMID:24194600
- Higd2a: (TS28, knock-in reporter) PMID:24194600
- Bacc1: (TS28, knock-in reporter) PMID:24194600
- Il33: (TS28, knock-in reporter) PMID:24194600
- Micos13: (TS28, knock-in reporter) PMID:24194600
- Gpr20: (TS28, knock-in reporter) PMID:24194600
- D1Pas1: (TS28, knock-in reporter) PMID:24194600
- Tmub2: (TS28, knock-in reporter) PMID:24194600
- Crisp3: (TS28, RNA in situ) PMID:25410786
- Nfil3 (nuclear factor, interleukin 3, regulated): (TS28, knock-in reporter) PMID:24194600
- Ctdspl (CTD small phosphatase like): (TS28, knock-in reporter) PMID:24194600
- P4hb: (TS28, knock-in reporter) PMID:24194600
- Izumo1r: (TS28, knock-in reporter) PMID:24194600
- Atp13a2: (TS28, knock-in reporter) PMID:24194600
- Galnt10: (TS24, RNA in situ) PMID:11159923
- Apln: (TS28, knock-in reporter) PMID:24194600
- Ifng: (TS28, knock-in reporter) PMID:24194600
- Arhgef15: (TS28, knock-in reporter) PMID:24194600
- Krt18: (TS27, immunohistochemistry) PMID:29181608; (TS23, immunohistochemistry) PMID:29181608
- Fzd4: (TS28, knock-in reporter) PMID:24194600
- Ilrun: (TS28, knock-in reporter) PMID:24194600
- Prelp: (TS28, knock-in reporter) PMID:24194600
- Ypel3 (yippee like 3): (TS28, knock-in reporter) PMID:24194600
- Fjx1 (four jointed box 1): (TS28, knock-in reporter) PMID:24194600
- Cacnb2: (TS28, knock-in reporter) PMID:24194600
- Snai2: (TS28, knock-in reporter) PMID:24194600
- Tst: (TS28, knock-in reporter) PMID:24194600
- Galp: (TS28, knock-in reporter) PMID:24194600
- Galnt7 (polypeptide N-acetylgalactosaminyltransferase 7): (TS24, RNA in situ) PMID:11159923
- Mki67: (TS23, immunohistochemistry) PMID:29181608; (TS27, immunohistochemistry) PMID:29181608
- Acta2: (TS27, immunohistochemistry) PMID:29181608; (TS28, immunohistochemistry) PMID:29181608
- Psme1: (TS28, knock-in reporter) PMID:24194600
- Krt14 (keratin 14): (TS28, knock-in reporter) PMID:24194600; (TS23, immunohistochemistry) PMID:29181608; 1 more
- Rasd1: (TS28, knock-in reporter) PMID:24194600
- Golga7: (TS28, knock-in reporter) PMID:24194600
- Adcyap1r1: (TS28, knock-in reporter) PMID:24194600
- Pde11a: (TS28, immunohistochemistry) PMID:33127481
- Aldoc: (TS28, knock-in reporter) PMID:24194600
- Gpx1: (TS28, knock-in reporter) PMID:24194600
- Lrrc8a: (TS28, knock-in reporter) PMID:24194600
- Cracr2a: (TS28, knock-in reporter) PMID:24194600
- Sostdc1 (sclerostin domain containing 1): (TS28, knock-in reporter) PMID:24194600
- Retsat: (TS28, knock-in reporter) PMID:24194600
- Slc39a7: (TS28, knock-in reporter) PMID:24194600

Further genes annotated to more specific terms (4):
Alcam, Foxi2, Rpl21, Runx1
